Gene list: ERF::FOXI1
Species: Homo sapiens
Database: Harmonizome dataset JASPAR Predicted Human Transcription Factor Targets 2025
Link: https://jaspar.elixir.no/matrix/MA1935.2
Set type: transcription factor
Association: target gene-transcription factor associations predicted using known transcription factor binding site motifs
Measurement: association by computational motif search

Genes (2500):
NME8, H4C15, RNFT2, H3C7, SPRING1, ISY1-RAB43, SLC39A13-AS1, CT45A8, TG, PLEKHA3, ZNF160, CRLF2, BTN2A2, USF1, HCAR2, ZP4, MPZ, SENP8, SCNN1G, PRMT6, SULT1C4, DMTF1, HCAR3, SYNPO2, CUL1,
ZNF101, GYPE, ACSM4, CD1B, POLR1B, PPAN-P2RY11, ACSL4, FAM110A, ALG10B, XPNPEP2, CCDC70, MTMR9, CDH24, ALDOB, SCARB2, EGFL7, TRIM26, CT45A7, SLC1A4, PLCXD1, CT45A10, MOGAT2, GPR149, CD163L1, LDB2,
SLC16A9, DEFB115, SETD7, VAMP7, TYRO3, CYP27A1, MTRFR, FYCO1, ZNF14, COPS3, LRAT, UBA6, CASP7, SLC38A5, SERPINB8, GOSR2, NDUFA2, ASPHD2, ZNF564, OXLD1, CCDC137, NT5E, MECP2, AZIN2, IL37,
MMP25, SPACA3, FILIP1, FSBP, GDF6, MPG, ATP2B4, RNASE3, BNIP2, ERC2, SH3BGRL, PCDHB15, KRT15, PCDHA4, MRPL30, DUSP19, ANKRD66, KCNH8, TMC1, GPR55, FA2H, NKTR, CEACAM21, AGGF1, GTF2IRD2B,
ARL16, CLN3, CSTA, GOSR1, ICAM3, RGL4, LRIT2, ZFP14, RNF169, SLC38A1, FASN, MPHOSPH10, MCEE, H2BC4, CACNA1A, RPP38, FAM25G, HECTD2, ZNF483, CYP4Z1, GLRA1, H3C13, PRKAG3, CASC3, KRTAP5-1,
TERB2, TXN2, KIF20B, PPDPFL, RAB43, LGALS7B, MESP2, CENPS-CORT, SENP7, NEGR1, DNPEP, CD33, STX7, OGFOD1, C5AR2, HMBOX1, INTS9, RPS6KC1, TAS2R31, ANXA5, SNRPA, DHX38, OR52B4, STIMATE-MUSTN1, CCDC82,
JRKL, STEAP4, ABCB9, ARHGAP28, MRAP2, DNM3, ABRAXAS1, PARP9, NDUFAB1, TACR1, HOMEZ, MOGAT3, ELOF1, REXO2, BIN3, SLC6A1, KRTAP5-11, MRPL24, PCDHGA4, HLA-F, LINC02762, MUL1, ARHGAP11A-SCG5, PDAP1, MICU1,
SLC26A11, PRDX5, ZNF488, TSPO2, VWA2, KRTAP4-3, TNN, FRMD4A, CCDC149, TMEM258, FEN1, PPIL3, THAP10, TREML2, CELA2B, PIK3C3, PPP5C, EIF3D, RNASE2, NANOS2, HERC3, GHDC, ZP2, RAB3GAP2, SLC8A2,
SNAI2, CD207, YY1, CAPN13, SPATA24, RORA, TMEM161B, OR52R1, XPC, ZSCAN10, CFAP73, TNFSF10, LACTBL1, LPIN3, SF3B5, LPXN, SUMO4, SLPI, IRAK3, GPR152, KRTAP3-2, PITRM1, OLFML2A, ZFP3, SIRPB1,
SLC48A1, THSD4, ALPK1, NRSN2, SNRNP25, GTF3C3, CFI, NBPF19, NDUFV2, KMO, TIGAR, SLC1A3, SLC39A6, KRTAP26-1, ACTR2, CXCL10, RINL, MED12, COX17, SLC9A7, ARMC3, KCNJ6, LYPD4, PRMT8, ARSL,
KRTAP20-2, SLAMF8, CCL23, XRCC4, LSM3, PRICKLE1, CYSLTR2, IVL, SNX20, PTK2, TEDDM1, KRTAP5-7, CLEC1B, RSL24D1, EOLA2, CSE1L, BROX, EPS8L2, CCN4, NUP155, RHOF, VGLL4, H2AC11, KLHL18, MPP2,
PHOX2A, MMP27, PLEKHH2, MT1G, P3H1, ZNF397, PCDHGC5, GRWD1, XKR7, PDE2A, RAPGEF5, CHMP4B, OR52A1, GRIA4, SCCPDH, ABHD16A, ERICH2, TCF23, LGALS12, PPBP, GPX1, SERPINE3, PPP1CB, VIPAS39, FBXO38,
ARHGEF12, FAM234A, TOX4, TMT1B, SMTN, NETO1, KRTAP6-2, TAS2R43, IL36RN, RTRAF, POLK, CSAG2, ATP9B, LCE3D, ZNF561, SYNPR, UBAC1, ZNF560, SNRPG, KRTAP23-1, OR2A4, ABI2, BHMT, FOXD4L1, OR10S1,
TCEAL2, MMAB, F2RL2, SOAT2, GSTA3, CCDC169-SOHLH2, XRCC1, CDK16, TAS2R38, CNOT6, BAG4, ECRG4, GABRA6, CALHM1, SGPP2, IFNA8, ANKRD45, PICALM, KLK10, MGST1, CCL17, BRDT, SCRN3, CIRSR, PGM2L1,
GLYAT, CD99, SNRPD2, PINX1, OR2T10, GMNN, TOPBP1, BDH2, DCTN5, PALB2, GIMAP2, ENPP7, TAF11L7, RDH16, LACTB, FAM163A, GPR42, PCDH10, TNFAIP6, IRX5, LY6G6F, OR56A5, CNTRL, KRTAP11-1, DPP9,
STIMATE, OR2AP1, IL3RA, THOC3, WRAP53, OR1S2, DEFB4B, GSPT2, BLM, OR10G2, PGA4, PGA5, RUNX2, OR2T5, PGA3, DEFB112, PRSS58, TMEM214, CPNE1, STBD1, KLHL10, RPL30, EIF2AK1, ERVFRD-1, TAS2R7,
CLRN1, SGK3, NUDT19, GJA10, OR11L1, WFDC9, USP30, IBTK, GARNL3, VSTM2B, ZNF625, NAIP, KLF11, TTR, OR6B2, SASH1, TMED7-TICAM2, CYP21A2, PZP, NDRG4, PTP4A2, VCF2, GNS, TBC1D30, TNFSF9,
ZNF547, KALRN, KRTAP29-1, CSF2RA, SPATA17, CDC37L1, PHLDB3, FAM177B, C3AR1, ZFP91, ARHGAP31, DAO, CCDC182, RXFP4, ZNF334, FADS2, MPLKIP, TBCK, OR12D2, ARHGAP11B, BUD31, MTMR2, LRRC53, CLDN23, WBP1L,
C2CD4A, MTNAP1, SCGB2A2, ZNF705B, SEPTIN7, DAZAP2, GNB3, LIPT2-AS1, CNTNAP1, SLC10A2, SHC4, CORO1B, ELAPOR2, ZNF579, STOML3, MPZL3, KRTAP10-11, LCE3E, AGXT2, RUMY4, OPA3, GPA33, PTP4A1, IRAG1, PIGU,
TMEM94, METTL21C, KRTAP13-4, OTOR, KCNMB3, TMPRSS5, TRIP11, TBX15, AHNAK, GABRB3, NID1, COA6, FAM90A17, FAM90A16, FAM90A9, FAM90A15, FAM90A20, FAM90A5, FAM90A13, FAM90A8, FAM90A18, FAM90A14, FAM90A3, ALAS2, ZSCAN9,
FGF1, AREG, MAP3K7, NECTIN3, ZNF676, CD200R1, RCC2, C1QBP, LY96, SPINK9, GRAMD4, OPTC, MATN1, KCNK1, CD79B, PDE4D, SRRM2, DRAM2, TCIM, MEF2B, BORCS8-MEF2B, GXYLT1, LRRC2, ISG20L2, DCAF11,
PARS2, TSPAN10, CCDC32, OR2L13, ZNF407, KRTAP5-2, SART3, ASCL1, P2RY2, RSPO3, S100A9, ZFPM1, SNAP23, ZNF106, MMGT1, CABP4, SMOX, OR5K3, TEX12, NTMT2, PGK2, SCYGR6, NEK2, CECR2, MSRB2,
TMEM106B, AP3B2, HERC2, FGF20, PIGB, CHMP1B, EAF1, CALM1, OR10V1, BCR, AGMO, SIRT7, ALG1L2, TMEM167A, FBRSL1, LRRC66, PAFAH1B2, SLC35E1, SUCLG2, DCAF12, SEMA3F, GRIK5, ZNF3, WAPL, TIMM23,
TIMM23B, OR2AE1, MALSU1, NCEH1, TSC22D2, ARHGAP4, DDOST, ASRGL1, ZNF366, IDH3A, TYSND1, VAV1, OR4F29, OR4F21, OR4F16, RPS5, CST7, TMEM106A, ANTXR1, ZFYVE1, SLC7A8, AHSP, POLR3K, APOBEC3D, UTF1,
COX8C, ANKK1, PLG, FOLH1, LGALS9C, PDHX, SPATA2, PCDH12, UBAP2, EBF4, PTPN12, PSME1, DPEP2, TTF1, UCK2, TMCO1, TMEM109, OR2M7, SOCS5, VCF1, RNASE7, LHFPL1, POF1B, GOLT1B, RECQL,
GSTA4, LRP10, PTPRC, TANK, OR51B2, LSMEM1, GTF2I, CSRP1, MYO1A, HGS, HNF1A, EIF5B, MRM1, RIC3, EPGN, RNF32, COQ10B, NUP107, SLC25A2, IGFLR1, PAPLN, TLR4, SPATA31A1, SPATA31A7, SPATA31A5,
SPATA31A6, SMIM35, CCDC90B, CNBD1, ERVK3-1, DNAJB5, PCDHA9, CEP85L, CDH15, ZBTB35, OR2B2, DUSP21, ARRDC4, SLC26A7, PRR14, TMEM69, ARAF, OR51I1, ABCA6, KRTAP9-6, PRRG2, COG8, ZC2HC1A, ADAP2, CAPN11,
H2AL3, STK24, MS4A7, MS4A14, UBE3D, IQCF3, LOC124905743, ABHD16B, USF3, FTHL17, NUP210L, RGL2, SFTPA2, COL5A2, FAM135A, UGT3A2, TCP1, TOP3A, CDK5R2, CDHR1, DCLRE1B, HTR3E, DHX33, RIMBP2, ANO7,
MRPL1, HERC4, DET1, SLAMF1, HAPLN4, TBXAS1, PDE8A, NQO2, HLA-DRB3, FBXL15, TMEM220, TAL2, OR4F17, DDX39B, PDE1C, MAB21L2, SMIM7, AMBRA1, KRTAP12-1, MVP, PLAA, CCNT2, LAS1L, CSNK2A2, CEP164,
NPY4R2, KIAA2012, SYK, PI3, ADAT1, DCX, OPCML, CRISP1, TRIM44, SRFBP1, TM4SF19, PLPP6, GHRL, LEMD3, PHOX2B, TAF1A, CDC27, ADAMTS19, LIN9, RCSD1, ITM2C, DEFB4A, PRPS2, GCC1, MYH16,
LRRC63, ZNF883, HMGXB3, SH2D3C, PCDH15, RMDN2, XAGE1A, FPR3, GNL3, EPCAM, CCDC69, CDKL4, ALG12, HTRA2, SF3B4, HS6ST2, PDCD1LG2, OR1D5, RTL1, CMTM6, RBM25, CBX8, AHSA1, ADAMTS12, SDF2,
CENPC, DNAJC5, HMHB1, DMRTC2, CD69, LEMD2, ETS1, LMNB2, GCA, UFM1, SKAP2, NOL6, ERCC5, CCT3, GARIN4, MED23, ENPP3, PEDS1, TM6SF1, RNASE11, TTC36, LARP1B, OR12D1, NCF4, NBPF3,
S100A2, SPPL2A, CSNK1G3, CAPZA3, PLCZ1, PKN2, ASXL1, KRTAP16-1, TAAR5, LUZP4, CLNS1A, DYNLT5, GNG11, SETD6, ARMCX1, CDKL3, POTEF, FAM209B, YTHDC1, H4C7, WDR64, ZGRF1, TMEM121, CELF2, PTH2R,
RSPH1, UBE2Q2, TGFB2, SMNDC1, SLC35D4, ANGPT1, TMEM52, PAPOLA, ZSCAN18, CCDC171, UBE2B, PCDHB10, PTGR1, PPARG, OR52E4, ISL1, TARM1, TMPRSS13, AFF1, ZNF484, AQP9, ORMDL2, SPINK13, ATP5F1E, TIAL1,
TSLP, TAAR6, SLC49A3, PHF5A, SMIM30, FRS3, TOMM6, FAM76A, SLC23A1, AVIL, MIER1, DNAI4, GMFB, ACKR4, AGER, TIMM17A, APPBP2, SPINT1, ENPP5, ATP5PB, EFCAB6, OR1D2, SMIM18, RXFP3, SOCS4,
DUSP28, ZNF124, POLR3G, CACNG2, VSIG10L, TMSB4X, CCDC88B, OR10A6, NUDT21, SLC39A2, HOXB8, THYN1, ACAD8, SYNGR4, TMEM143, PSMB2, UBE2Z, MINDY3, ZNF415, CAMKMT, PREPL, AGAP9, CNTNAP3B, VPS52, RPS18,
LHX8, FAM117A, MBD3L5, GTPBP8, MRPS18C, ARHGAP5, ZNF852, VPS25, HPS5, UGGT1, DMAP1, OR5M9, CCNY, ZNF646, ZNF668, USB1, LASP1, NR2F1, CXCL1, NCF1, SH3D19, CDH17, EMG1, LYPD6, LRRC27,
NUP62CL, DNAAF6, LOC100996750, ZNF33B, MOSPD1, BUB1B-PAK6, SPATA31G1, CSF2RB, CDC50A, FOXI1, SHOX2, SVOPL, POLG2, XNDC1N, DPM1, MOCS3, ABI3BP, ENG, KNOP1, NBPF10, PCDH17, EXOC5, STARD3, DUSP12, CAPRIN2,
RILPL2, WDR41, KPNA2, CCM2L, CARD16, MAU2, SUGP1, CEP128, MND1, TATDN1, MAN1A1, SLC13A1, NUBP2, GCLC, PERP, PROSER3, HSPB6, GALNT15, ASCL4, WFDC10B, SLC25A19, ALOX12B, ADGRL4, OR52N5, POLR3C,
GATM, AFG2B, ANKS4B, SLN, SPATA16, PAN3, EVA1A, IFNW1, KLC3, TMPRSS4, DGCR6L, ZNF462, SLC25A38, IKBKG, KRTAP5-4, RHOQ, MEST, ATP6V0B, HNRNPH2, TRPC7, CYTL1, GP2, ZCCHC10, ADGRA2, EXD2,
RUNX1, GPNMB, NAT8, MGST3, ALKBH1, SLIRP, DNAJC16, GPR34, GSG1, SPTB, GABRP, TTF2, CD70, RPL13A, FAM32A, ALKBH8, SOS1, ZNF679, GPATCH2, HSPBP1, ASIC2, A2M, APOBR, H2BC12, TRMT112,
KRT7, GRIP2, SEMA6D, LIPM, SERPINA9, GZF1, SYT12, LILRB4, BTN3A1, TREML1, CHST4, TMEM186, MON2, SNX7, MRGPRG, H2AC4, GTF2F1, ZNF596, PYURF, PIGY, PRR20E, TRNT1, IL5RA, OR7E24, OR4S2,
HSD17B8, PCDHGB2, ZNF780A, TXNIP, ASF1B, ADAMTS6, IZUMO1, BLVRA, ZNF208, STPG1, GPR31, NFILZ, LOC102724023, TUT7, TRAPPC14, SIRAL2, PABPC1, APEX2, OR1L8, GBGT1, ZKSCAN2, GABBR1, TTL, TENT5D, PDCD4,
PRR32, TRO, TAX1BP1, S100A7, PARP8, PDXDC1, CCR6, LAMP5, RTCA, SHC1, CD36, SEMA3D, CP, CALHM4, PPP2R3B, TM4SF5, ZNF521, PTPN9, TAF2, ZNF550, TMC8, NOP10, MT1HL1, CEPT1, MAB21L1,
TNFSF13, CCDC83, RNASE6, GLRX3, CRYGS, ARHGEF9, RPS12, CST11, RLIM, ZNF669, KTI12, CRNN, ACTG2, OR4D9, S100A10, TNRC6B, RDH10, GABRB1, GABRA4, ELP2, TMEM107, CEP83, ERH, PAGE2B, NFX1,
SLC6A11, MMP14, FIP1L1, USP26, HIVEP1, XPO7, ZNF266, GAPVD1, CCDC88C, BTN3A3, ANKRD44, SIRPG, PDHA2, SFT2D1, ACOT13, TDP2, PSMA4, HTR3D, SAXO2, EFL1, OR4K3, ITGA7, TSBP1, DEPDC1B, TGFBR1,
DNASE2B, ASB5, PATL2, B2M, IL27, DCAF8L2, RERG, KIF9, SUPT7L, GRAPL, STRADB, MRPS21, VCPIP1, RNF43, PAPPA, CYP4B1, RAD51AP1, FERRY3, PPIB, TSHB, COMMD3-BMI1, COMMD3, UBL4A, CNOT10, HTR2A,
NSUN6, ARL5B, SEMA6C, GP1BA, VAT1L, PSD4, NXPE3, SEMA4C, RPS20, ERBB2, GATA3, APOBEC3G, ORC5, SUN5, ZNF384, SDC2, SELENOS, ANKRD37, RIPOR2, MKRN3, LEPROT, TBCA, GOLGA7, SCGB1A1, IL17RA,
IQGAP3, ATP13A4, ANKRD42, OR6M1, APOB, HNRNPCL1, DEFB127, CLEC12A, ZNF655, DEUP1, ZNF83, TTC29, EFCAB7, UTP18, NTS, ZNF214, ROBO4, PCGF5, SLC27A5, STPG2, BBLN, ZWINT, AGBL2, LSM14A, KRT12,
SAMD11, NT5C3A, ZNF345, REP15, MOSPD3, CDKN2AIP, SNRNP27, RASSF9, COLQ, ZNF296, BRIP1, GRPEL2, PCDHB2, LPL, SIRT4, ABCG2, NCKAP1L, NRL, ZC3H18, COG4, HRNR, DOCK2, POTEE, TMEM35A, SERPINI2,
SPRR2A, RUFY4, CD83, PSG6, KAT7, POLR2K, PARD6B, ZC3H11B, CDIPT, HSD3B2, CCNE1, OR1N1, COL21A1, PLPPR1, GPR83, CHAMP1, QARS1, CD200R1L, SPAG11A, SELENOM, COQ8A, PNKD, XDH, ZNF737, TECPR2,
ZMAT3, CINP, LIN7C, DGKA, CD48, CREB1, CYP2E1, SPINK1, EIF4EBP3, KRABD4, GJE1, OR2H1, OR11A1, CCL11, DRC8, FPR2, SENP1, ATP13A1, CTSO, RNF139, IGSF6, EREG, CCL20, MED14, CARD6,
TAAR1, IL22, CNTF, STK38, OR6X1, CHRM5, CENPK, CABS1, SMIM46, MAGEB17, STK36, PANK3, DHPS, CIB2, PTPDC1, CASP12, NPEPPS, PTCD1, ATP5MF, ATP5MF-PTCD1, ENTPD3, KRT23, METTL25B, CPB2, CLTC,
SEC24A, PSMC5, ARL15, GLMP, XKR8, TRIM11, TGIF2LY, TGIF2LX, TEFM, EIF3CL, EEF2K, TMEM212, GRXCR2, HFM1, SPEM3, PTRH1, HNRNPA0, MSANTD5, NGEF, PCSK9, KPRP, POP5, PIP5K1B, KCNMB1, LIX1L,
RGPD5, KRT5, AKNA, MMP26, SPAST, RABGAP1, FGFBP2, CPHXL, ITGA2B, N4BP1, GOT1L1, RBM26, AK2, ZBP1, BCHE, REEP3, LRP1B, CPEB4, BHLHE41, CT45A5, HAO1, ZNF761, LILRA6, NGRN, HPGDS,
SLC4A5, GNA12, RFX4, IRF7, WWOX, SORBS2, CCDC57, PSMD7, SMIM8, CLDN22, SHISAL2B, FXYD6-FXYD2, VEPH1, PIGF, MINDY1, PRUNE1, SLC9A8, CYGB, SMIM13, OTOP1, RPL29, FANCL, CD8B2, ACTR1B, SERPINI1,
PDCD10, PGAP1, TIRAP, OR51F1, VPS54, SORBS1, NEDD4L, ATP2C1, OR5F1, PRRG3, SAMD15, FBXL22, PTRH2, OR11H2, IFT74, ZNF92, GPR88, ZNF582, PFKM, KRABD2, HOMER3, GEMIN7, GYPB, GMEB1, OR2W1,
LRRC49, ETNK1, SPHK1, MCM10, OR4N4, OR4N4C, ASAP1, PDE4DIP, HEPACAM2, ZNF577, CRTAM, PMS2, AIMP2, RPS15A, OR2J2, GPBP1L1, STK4, RANBP1, HORMAD1, PPRC1, HPR, DTD1, LIPC, NMUR2, FCF1,
AREL1, SKIL, TRIR, SLC25A32, BEND5, ADAMTS3, RAB38, OR11H7, PPIAL4E, P2RY8, HLA-A, SELL, ETV6, CLDN24, EYA3, TIMM8A, RASSF3, ACCS, SSX3, LCA5L, CCL8, UGT1A6, USP53, OR51V1, TMEM38A,
CD226, NXNL2, MOCOS, BCCIP, CRYBG1, SLAMF7, FBRS, KRTAP10-6, SPARC, INTS1, FBXL18, LRRCC1, TMT1A, SLC34A1, RYBP, SMIM3, TRIM5, NREP, OR56A3, PPP6C, RFXANK, GSTO1, PCNX4, PTN, FMOD,
GPC6, GJD4, UEVLD, SEMA4A, MISFA, DHX29, MTREX, TAS2R41, CYP7B1, FOLR2, BLZF1, CAMK1D, LCE3B, OPN5, S100A4, S100A3, GPR19, BLOC1S5, ODAD3, EP300, NCAPG, PCDHA13, KCTD14, TPO, PCDHA5,
MS4A6E, OR13F1, HSD11B1, ZNF480, TBXT, OR10A3, SPRY3, MUSK, B3GNT3, FAM20B, KRTAP3-3, ZMIZ2, PSMD14, AGTR2, SPDYC, COL6A2, GET1, CYB5R2, IL5, DCAF4L2, C1QTNF1, PIK3R3, LRP3, EIF1AD, ARHGAP1,
HRCT1, MPL, GALP, ELP4, IMMP1L, CHRNB2, RBM47, NXT2, ZNF441, CLCN6, PMM1, S100A13, BHLHA9, EBLN1, TMEM35B, ANLN, PIGBOS1, CNPY2, SLCO4C1, RCAN1, ALG6, ARPC1B, ACOX3, VPS41, TEAD4,
KXD1, CD2BP2, GAP43, COMMD2, SPATA31A3, FKTN, FAM13C, BTG1, TMED10, CHI3L2, RIPK2, MEP1B, FBXL7, OR4F15, CRYGB, RALGAPA2, TRAPPC9, UPK2, FAM111A, GLRA3, TRIM3, HOXB7, PLCB2, CYRIB, OR52B2,
XCL1, OR7A17, ZNF136, MARK1, IRAK4, CDK1, SUFU, RNF103-CHMP3, TMBIM4, MREG, NECTIN2, MAP4K4, PLAC1, TTC7A, TMEM256, MCTS2, PEBP4, QKI, DIAPH1, TMED8, NOS1AP, PEMT, EHD1, TNFAIP8, DNAJC25,
DNAJC25-GNG10, TUBA8, ATP5ME, PXMP4, GOLGA1, H3-7, ATAD2, TCP11X2, MLPH, BOLA1, H2AC21, SERINC5, PDCD2, ZNF808, DBR1, KIF23, SNRPA1, AUP1, DNAJB8, EPB41, SDR42E1, CIROZ, NEDD4, PLEKHS1, HMOX2,
TIA1, MSMO1, SSR3, ALDH3A2, ARF4, QPCTL, KIF24, GEMIN4, BOD1L1, CCL15, TBC1D3I, RUNX3, STARD6, PLSCR5, BCL2L2, PFN2, EFNA5, RP9, ZNF286A, CRISP2, BCO2, TERF1, SLX4IP, DENR, IQCN,
METTL25, CORIN, CSTB, SPATA31C1, ZNF367, POLR2H, CNEP1R1, EXOC4, KRTAP9-8, EIF3K, MAP4K1, CASQ2, ZNF785, ZNF19, TSPAN8, TMSB10, MRPL40, GABRR3, OR4K17, GNAT3, KCTD18, CLDN18, TEX13C, TBX18, ZNF775,
RBM23, CDC42EP3, CWF19L2, OCSTAMP, TNFRSF10B, KRTAP5-3, LYPLA1, PGGT1B, BRIX1, ZFYVE27, TET2, RPE, GFRA2, OR2A14, NPY, SH2D1A, LINC02893, TRIM16, ANGPTL7, OCM2, CPAMD8, LALBA, RFPL4AL1, RFPL4A, OR5V1,
HMSD, GSN, DAD1, NUPR1, PCDHB14, GCC2, ZMIZ1, CENPF, CCDC169, OTUD3, ADO, LILRB1, CUL7, TAF11L9, TACC1, STIL, COLEC11, STEEP1, DKK2, PDPN, ARID3C, PRR9, PIGW, CCR5AS, ZNF229,
ZMAT4, SPINT2, BCO1, RBBP6, TIMELESS, MRPS34, NPAS3, BLOC1S4, RCOR3, CHRD, MLST8, SPNS1, TNFSF14, SDR9C7, EFHC2, LARP7, TAS2R46, PCDH11Y, CPT1B, DENND6A, COG2, LYRM1, UBOX5, TPTE2, RNF150,
PKN1, CA1, POMP, CSRNP3, NKG7, ARMCX4, GJD3, EMSY, GUCY1A1, DNAJC13, SPTAN1, ZNF880, SOX14, DCPS, CNTNAP4, EPCIP, WDR19, DBF4, SLC25A40, MYL10, TINAGL1, TMEM232, TMEM39B, ZC3H15, DDI2,
CRELD2, EIF3F, TRHDE, FMO3, IGFL3, TOX, MYADML2, BUB1, CPLX4, ELAPOR1, ADAMTS5, PPIAL4A, RGSL1, UTP3, LRFN4, SUMF2, RPF1, ZNF467, FCGR2B, FCGR2C, RNPEP, BIRC3, SETD1A, VANGL1, SEPTIN10,
PCMTD2, TPRG1, STX17, TXLNB, PLGLB2, GABRG1, AGPAT4, ARL5C, LIPI, MAGEB3, ARF6, MEAK7, TARS1, SLC18A1, COQ4, MBTPS2, ATRAID, CACUL1, ZNF519, CRISP3, GFM2, NSA2, KCNN1, TNIK, SLC25A53,
MYPN, CCDC97, ARHGAP30, MRPL10, LRRC46, PCED1A, OR2T34, MRPL18, OAS3, SLC35A3, STPG4, AIG1, REM2, PCDHB7, PLEKHG2, CRYZL1, IFNA7, TMEM267, NAA15, CNTNAP3, PGM1, PCDHGB6, FAM228B, SF3B6, GTF2H1,
OR4K1, MLLT11, LSM12, MKRN2OS, TXNL4B, DSCAM, SRP14, ATXN1L, GIMAP7, CD40LG, ZNF44, PIK3C2G, HNRNPF, ATPAF2, CLEC7A, KRTAP8-1, SLC28A3, ITGB3, C1QTNF6, HELQ, KIF13A, ZNF134, PCDHB16, OR5P2, KRTAP22-1,
RAD23B, GK, MTR, TRIM22, ETV3, SCN4A, DPP3, TCP11L2, ZNF514, H2BC14, PRPH2, SAMD5, MOXD1, HCRT, PCDHGB7, SIRT5, GNG8, TBC1D31, MAGEA12, CSAG1, ZNF510, SMR3B, TNNI1, NUMB, GGT7,
ATM, ACOT1, LACC1, ST8SIA1, MYL12A, NAA60, HNRNPA1L3, CDC14C, ZNF217, COL13A1, CIRBP, TEX13A, DDX18, ATXN7L1, ANKRD40CL, HAS2, SLC25A37, NME5, PLEKHO1, OR6T1, COBLL1, PPIAL4C, TMEM116, NPPC, KRI1,
SSH2, DUSP29, PSKH2, IL13RA2, TMEM131, NKD2, HEPH, CD300A, TRAM1L1, RNF144A, REG4, GLYATL1, E2F6, BIRC2, NBPF6, NTAN1, BEX4, E2F4, MAOB, SEC24D, BLNK, GIMAP8, CCDC14, XAB2, PET100,
MMP7, UBE2V1, NT5C3B, PAX7, THBS1, ZNF17, EPX, OR10AC1, SV2A, PARK7, KLHL9, PHB2, DHRS3, PSEN1, AHR, IREB2, IFIH1, POLR1D, TMEM156, PRDM5, MXRA8, ZNF600, PSMA7, OR6J1, C1GALT1,
NPIPA8, TSTD1, C1QTNF3, MTERF3, ANKRD22, SPIRE2, MAPK1IP1L, STARD10, LCK, LONP2, AIF1, SH3TC2, OR8K5, LCE1E, PKD2L1, TOGARAM1, RPL22L1, MINPP1, FGF17, SARNP, AURKB, WSB2, CCL24, IFNA1, RBM28,
PABPC4, CC2D2A, CSF2, NOP56, CTAGE8, LZTS1, NHSL1, BCL2L2-PABPN1, OR12D3, LMF2, CEACAM5, PSMB8, DNASE1L3, TYROBP, CHERP, WNT3, WNT9B, CNTNAP5, ST3GAL2, HAPSTR1, SF3B2, PHLDB1, LPIN1, TMPRSS2, ADM,
PPP1R12A, STK32C, IPO8, RMC1, SHCBP1, KRTAP4-11, TP63, LCN9, SPTSSA, SELPLG, CCDC91, KIZ, HROB, SOX30, UPK1B, LNX1, FAM53A, RRH, TMEM168, ZNF326, ACBD5, REPIN1, MBD6, SLCO4A1, OR13C5,
POGLUT3, TSEN34, KCTD2, MSGN1, MYF6, NLRP2B, MSANTD1, FAAP100, SOX4, ZNF865, TMEM53, ARMH1, ENTREP1, NICOL1, LSR, TLN1, CHL1, CREB3L4, OR11G2, VLDLR, OR51S1, KLHL3, OSER1, TREM1, CCNC,
PMEPA1, SINHCAF, GLI3, AGR3, CACNA2D4, KRTAP4-9, SAR1A, SUPT4H1, SPARCL1, KRT77, DCUN1D3, CFLAR, CAPNS2, NBR1, BRCA1, CNTN2, VPS13C, RPS6KA2, PRORP, EFCAB13, RAB14, OR5I1, ROBO3, CFAP77, MTFMT,
CAMK2A, RFLNB, ANKHD1, NSG1, ANGEL2, LYZ, PSMA5, INSL4, TGM3, NPIPB13, KIF1C-AS1, PKMYT1, NACA2, NEBL, MAPK8IP1, MEIS1, RNF115, CTSL, RUBCN, ACTA2, FGA, GPC2, STAG3, SNX6, SP8,
CETN1, IL2RG, SPRR2F, TEKTL1, ZNF773, DNALI1, AP1G1, TDRD15, FCRL1, SETDB1, POLA2, ZC3H13, ZACN, HLA-DOA, AVPR1B, CPXM2, PMEL, OR4C12, AQP12B, THAP12, MLKL, HLA-DPA1, KRT79, CENPT, VGLL2,
CCAR2, RUNDC3A, EBAG9, FAM110D, CREB3L1, TRAF7, DNAH7, ZNF816-ZNF321P, SEMG2, TBC1D7, PCDHB8, PCDHB13, PCYOX1L, A1BG, WDR75, YIPF6, PAGE2, PARP10, MTERF1, THUMPD3, SRGAP2, CHIC2, COL12A1, FAM47C, BUB1B,
PIF1, WBP4, SGO1, TM7SF3, SLC35F2, RAB39A, DLX4, ZBTB12, PFDN4, TMEM37, TMEM61, MEF2C, HEATR1, VILL, PJA1, SNPH, INTS4, COX19, SH3BP1, XKR3, DHRS2, GGA2, NUDCD3, TRMT10B, DPM3,
ANKRD20A1, OR56A1, GABRA3, KCNK16, HPS1, CXCR5, COL24A1, RPL38, DMRT1, ATP6V1H, SYNE2, LRP12, AMACR, HPRT1, NUTM2F, MIGA1, LCE2D, ITM2B, SATL1, GPM6B, DEFB130A, DEFB130B, RHOG, TAS2R19, ADAMTS13,
OIP5, GGTA1, AVL9, RRP7A, XPR1, AP5Z1, HS3ST3B1, PSRC1, LSM1, TMEM178A, AWAT2, TRAF6, RAG1, NDUFC1, RNF121, HJV, TAS2R40, HOMER2, ECT2, RAMAC, CTSS, OXR1, PPIL1, LOXL1, GLTP,
GDF15, PIKFYVE, CAPN6, EMC7, PGBD4, IL1B, CNTN6, LDHD, PRPF6, PMS1, FBXL4, ZNF705A, NXF2B, ENTPD5, BBOF1, NDP, LDLR, DNAH1, TNIP1, ZNF479, EML6, SPDYE8, FANCC, MASTL, GALNT18,
SHOX, TBC1D19, AKAP9, YWHAZ, SAXO1, RRAGA, UTS2, RNFT1, UFL1, PLPPR5, ANTXR2, NASP, GDPGP1, NOTCH2NLB, GPATCH11, XYLT2, LY75-CD302, RHOXF2, FGF5, HERC1, CASP9, LSM5, SLURP2, PSMA8, EYA4,
IFT140, CRAMP1, CHORDC1, TBXA2R, NOD1, MDN1, EIF3L, CFHR5, ROCK2, SP100, ZNF350, ITGA2, POLN, HAUS3, UBL3, UBE2D2, TMEM135, ZNF559, NOP14, GRK4, TVP23C-CDRT4, OR7G3, AOC1, TEC, RPS6KL1,
NANOS3, KRTAP13-3, CCDC33, NKX2-3, RBM39, INVS, MRPS31, APPL2, TAF1L, BZW2, ARHGDIB, SLC37A3, AKT2, KLRG1, KRR1, PIK3CG, DUSP11, APOH, TEX53, COMMD8, BTBD10, PPP1R15B, KRTAP20-4, VRK1, NPIPB6,
PDZD11, RPS17, SELENOP, NIF3L1, TMEM192, RAB27B, TIMM50, ANKRD35, PLA2G12B, PIGV, UFD1, RBMXL2, SMIM15, KLRB1, UBXN11, SMC4, TIGD1, EIF4E2, ETS2, TRAPPC4, RPS25, YAE1, EBF1, EIF2A, TMEM276-ZFTRAF1,
PLEKHG7, MORN3, ZNF213, HNRNPA3, PPP1R2, PCDHA12, KRTAP3-1, HIF1AN, MSX1, AP4E1, SLC39A9, ADPGK, B3GNT5, HS3ST4, SDE2, FOXN2, CMTM7, LAMTOR1, RIOK2, BBIP1, OR7A5, DHX34, PSMA6, CRBN, BBS2,
BAG2, COL6A3, OR1E1, CABYR, KLK13, SPTLC2, KLHL34, TECTB, HPX, ABCB7, UPRT, ZFPM2, PPOX, SMIM26, SLC35F6, CENPA, NBDY, APOBEC3C, ZBTB26, VCY1B, FAF1, CKS1B, PAX4, TMEM225B, CARD18,
ABCA13, COX14, ANGPTL8, CYB5R4, SSR2, LPGAT1, KCNK15, ENPP1, AGPAT1, MNDA, RPL27A, TRIM66, ZNF541, WDR26, CXCL8, EPHX4, BTBD16, UNC45A, TEKT4, TRIM39, PUS7L, PCDHA3, DLX2, HMGB1, NELFE,
FAM236A, ZNF544, DLG1, DYNLRB2, ZNF506, EXOSC4, VTA1, MRPL17, BLOC1S1, CSF3R, PCBP4, ERLN, OR9G9, CHCHD2, ZNF660, CTC1, VPS13A, NHLRC1, OR2J3, HNMT, DAAM1, OR10W1, ZNF648, SPDYE16, PCDHA2
